Organism: Rattus norvegicus
Source: Gene Ontology annotations
Aspect: biological process
Evidence codes: ISO sequence orthology; ISS sequence or structural similarity

Genes annotated directly (3):
- Larp7 (La ribonucleoprotein 7, transcriptional regulator): involved in, ISS; ISO
- Mepce (methylphosphate capping enzyme): involved in, ISO
- Myod1 (myogenic differentiation 1): involved in, ISS; ISO

GO term: positive regulation of snRNA transcription by RNA polymerase II
Any process that activates or increases the frequency, rate or extent of snRNA transcription mediated by RNA polymerase II.
Identifier: GO:1905382
Synonyms: positive regulation of snRNA transcription from Pol II promoter; positive regulation of snRNA transcription from RNA polymerase II promoter; up regulation of snRNA transcription from Pol II promoter; up regulation of snRNA transcription from RNA polymerase II promoter; up-regulation of snRNA transcription from Pol II promoter; up-regulation of snRNA transcription from RNA polymerase II promoter
Parent terms: is a positive regulation of transcription by RNA polymerase II; is a regulation of snRNA transcription by RNA polymerase II
Regulates: positively regulates snRNA transcription by RNA polymerase II
